Relations of Homo sapiens RNU7-1 in curated interaction databases, through Pathway Commons

RNU7-1 interacts with TRIM25 (BioGRID) [PMID 29117863].